Organism: Canis lupus familiaris
Source: Gene Ontology annotations
Aspect: biological process
Further genes annotated only to more specific terms: 1076
Evidence codes: IBA biological aspect of ancestor; IEA electronic annotation; ISS sequence or structural similarity

Genes annotated directly (1):
- TSHR (thyroid stimulating hormone receptor): involved in, ISS

Genes annotated directly: involved in, IEA (123):
- A0A8I3NEV4
- A0A8I3NGL1
- A0A8I3PIW2
- A0A8I3RS62
- ADCYAP1R1 (ADCYAP receptor type I)
- ADGRB1 (adhesion G protein-coupled receptor B1)
- ADGRB2 (adhesion G protein-coupled receptor B2)
- ADGRB3 (adhesion G protein-coupled receptor B3)
- ADGRD1 (adhesion G protein-coupled receptor D1)
- ADGRE1 (adhesion G protein-coupled receptor E1)
- ADGRE2 (adhesion G protein-coupled receptor E2)
- ADGRE3 (adhesion G protein-coupled receptor E3)
- ADGRE5 (adhesion G protein-coupled receptor E5)
- ADGRF1 (adhesion G protein-coupled receptor F1)
- ADGRF2 (adhesion G protein-coupled receptor F2)
- ADGRF3 (adhesion G protein-coupled receptor F3)
- ADGRF4 (adhesion G protein-coupled receptor F4)
- ADGRF5 (adhesion G protein-coupled receptor F5)
- ADGRG1 (adhesion G protein-coupled receptor G1)
- ADGRG2 (adhesion G protein-coupled receptor G2)
- ADGRG3 (adhesion G protein-coupled receptor G3)
- ADGRG4 (adhesion G protein-coupled receptor G4)
- ADGRG5 (adhesion G protein-coupled receptor G5)
- ADGRG6 (adhesion G protein-coupled receptor G6)
- ADGRG7 (adhesion G protein-coupled receptor G7)
- ADGRL1 (adhesion G protein-coupled receptor L1)
- ADGRL2 (adhesion G protein-coupled receptor L2)
- ADGRL3 (adhesion G protein-coupled receptor L3)
- ADGRL4 (adhesion G protein-coupled receptor L4)
- ADGRV1 (adhesion G protein-coupled receptor V1)
- AGER (advanced glycosylation end-product specific receptor)
- AGTR2 (angiotensin II receptor type 2)
- APPL2 (adaptor protein, phosphotyrosine interacting with PH domain and leucine zipper 2)
- CALCR (calcitonin receptor)
- CALCRL (calcitonin receptor like receptor)
- CBL (Cbl proto-oncogene)
- CBLB (Cbl proto-oncogene B)
- CBLC (Cbl proto-oncogene C)
- CD247 (CD247 molecule)
- CD274 (CD274 molecule)
- CD36 (CD36 molecule)
- CD79A (CD79a molecule)
- CD79B (CD79b molecule)
- CD80 (CD80 molecule)
- CD86 (CD86 molecule)
- CD8A (CD8 subunit alpha)
- CDH5 (cadherin 5)
- CELSR1 (cadherin EGF LAG seven-pass G-type receptor 1)
- CELSR3 (cadherin EGF LAG seven-pass G-type receptor 3)
- CLCF1 (cardiotrophin like cytokine factor 1)
- COL4A3 (collagen type IV alpha 3 chain)
- CRHR1 (corticotropin releasing hormone receptor 1)
- CRHR2 (corticotropin releasing hormone receptor 2)
- CTF1 (cardiotrophin 1)
- CXCL13 (C-X-C motif chemokine ligand 13)
- CXCR3 (C-X-C motif chemokine receptor 3)
- DOK1 (docking protein 1)
- DOK2 (docking protein 2)
- EDN1 (endothelin 1)
- EMR4 (EGF-like module containing, mucin-like, hormone receptor-like sequence 4)
- ERBB4 (erb-b2 receptor tyrosine kinase 4)
- F2 (coagulation factor II, thrombin)
- FCER1G (Fc epsilon receptor Ig)
- FCRL1 (Fc receptor like 1)
- FCRL2 (Fc receptor like 2)
- FCRL5 (Fc receptor like 5)
- FCRLA (Fc receptor like A)
- FLT3 (fms related receptor tyrosine kinase 3)
- FPR2 (formyl peptide receptor 2)
- FZD1 (frizzled class receptor 1)
- FZD10 (frizzled class receptor 10)
- FZD2 (frizzled class receptor 2)
- FZD3 (frizzled class receptor 3)
- FZD4 (frizzled class receptor 4)
- FZD5 (frizzled class receptor 5)
- FZD6 (frizzled class receptor 6)
- FZD7 (frizzled class receptor 7)
- FZD8 (frizzled class receptor 8)
- FZD9 (frizzled class receptor 9)
- GCGR (glucagon receptor)
- GHRHR (growth hormone releasing hormone receptor)
- GIPR (gastric inhibitory polypeptide receptor)
- GLP1R (glucagon like peptide 1 receptor)
- GLP2R (glucagon like peptide 2 receptor)
- GP6 (glycoprotein VI platelet)
- GPR157 (G protein-coupled receptor 157)
- IGSF1 (immunoglobulin superfamily member 1)
- IL1A (interleukin 1 alpha)
- IL27RA (interleukin 27 receptor subunit alpha)
- IRF3 (interferon regulatory factor 3)
- ITGB8 (integrin subunit beta 8)
- KHDRBS1 (KH RNA binding domain containing, signal transduction associated 1)
- LOC484309 (leukocyte immunoglobulin-like receptor subfamily A member 6)
- LOC484897 (adhesion G protein-coupled receptor E2-like)
- LRRK2 (leucine rich repeat kinase 2)
- MAP2K4 (mitogen-activated protein kinase kinase 4)
- MAP3K1 (mitogen-activated protein kinase kinase kinase 1)
- MIF (macrophage migration inhibitory factor)
- MS4A13 (membrane spanning 4-domains A13)
- NUP62 (nucleoporin 62)
- P2RX7 (purinergic receptor P2X 7)
- PAPPA (pappalysin 1)
- PAPPA2 (pappalysin 2)
- PDCD1LG2 (programmed cell death 1 ligand 2)
- PIK3CD (phosphatidylinositol-4,5-bisphosphate 3-kinase catalytic subunit delta)
- PKD2 (polycystin 2, transient receptor potential cation channel)
- PTH1R (parathyroid hormone 1 receptor)
- PTH2R (parathyroid hormone 2 receptor)
- PTK2B (protein tyrosine kinase 2 beta)
- RNF31 (ring finger protein 31)
- SCTR (secretin receptor)
- SMO (smoothened, frizzled class receptor)
- SPG21 (SPG21 abhydrolase domain containing, maspardin)
- STAT5A (signal transducer and activator of transcription 5A)
- STAT5B (signal transducer and activator of transcription 5B)
- TAAR5 (trace amine associated receptor 5)
- THY1 (Thy-1 cell surface antigen)
- TRPA1 (transient receptor potential cation channel subfamily A member 1)
- TYROBP (transmembrane immune signaling adaptor TYROBP)
- VAV1 (vav guanine nucleotide exchange factor 1)
- VAV3 (vav guanine nucleotide exchange factor 3)
- VIPR1 (vasoactive intestinal peptide receptor 1)
- VIPR2 (vasoactive intestinal peptide receptor 2)

Genes annotated directly: involved in, IEA; IBA (6):
ADGRA1, ADGRA2, ADGRA3, CD3D, CD3G, LOC478984

Genes annotated directly: involved in, IBA; IEA (38):
LOC612553 MS4A1 MS4A5 TRBV24-1 FCRLB GPHA2 SPN A0A8I3PCA5 FCRL6 GAS6 A0A8I3PAB8 A0A8I3PBC1 A0A8I3NVT1 TRBV30 TRBV18 A0A8I3NY47 MS4A7 LOC490399 FCER1A A0A8I3NY19 FCGR2B A0A8I3P5U7 PECAM1 TRBV19 CD3E
LOC102154218 A0A8I3PER4 TRBV29-1 FCGR1A A0A8I3P564 A0A8I3PFI7 TRBV25-1 A0A8I3PGU0 J9NUG6 FCRL4 TRBV16 MS4A2 A0A8I3S0N6

Genes annotated directly: involved in, IBA (14):
- TNFSF14 (TNF superfamily member 14)
- A0A8I3NHW4
- MAPK1 (mitogen-activated protein kinase 1)
- MILR1 (mast cell immunoglobulin like receptor 1)
- TRAF4 (TNF receptor associated factor 4)
- A0A8I3SCQ1
- IL1R2 (interleukin 1 receptor type 2)
- LAG3 (lymphocyte activating 3)
- MAPK3 (mitogen-activated protein kinase 3)
- IL36R (interleukin 36 receptor)
- IL1RAPL1 (interleukin 1 receptor accessory protein like 1)
- LTA (lymphotoxin alpha)
- CD40LG (CD40 ligand)
- TRAF5 (TNF receptor associated factor 5)

GO term: cell surface receptor signaling pathway
The series of molecular signals initiated by an extracellular ligand binding to a receptor located on the cell surface. The pathway ends with regulation of a downstream cellular process, e.g. transcription.
Identifier: GO:0007166
Synonyms: cell surface receptor linked signal transduction; cell surface receptor linked signaling pathway; cell surface receptor linked signalling pathway
Parent terms: is a signal transduction
Child terms with annotated genes: immune response-regulating cell surface receptor signaling pathway (144); enzyme-linked receptor protein signaling pathway (401); glutamate receptor signaling pathway (31); Notch signaling pathway (43); smoothened signaling pathway (39); integrin-mediated signaling pathway (57); Toll signaling pathway (5); Wnt signaling pathway (93); cytokine-mediated signaling pathway (282); CD40 signaling pathway (8); lipopolysaccharide-mediated signaling pathway (19); Roundabout signaling pathway (4); purinergic nucleotide receptor signaling pathway (23); Fas signaling pathway (2); netrin-activated signaling pathway (7); apolipoprotein A-I-mediated signaling pathway (3); collagen-activated signaling pathway (9); neurotrophin signaling pathway (13); adenylate cyclase-activating G protein-coupled bile acid receptor signaling pathway (1); neuropilin signaling pathway (1); urokinase plasminogen activator signaling pathway (1); semaphorin-plexin signaling pathway (38); extrinsic apoptotic signaling pathway (52); cell surface receptor signaling pathway via STAT (45); chemical synaptic transmission, postsynaptic (41); Norrin signaling pathway (2); CD27 signaling pathway (4)
